Disease: Charcot-Marie-Tooth disease
Species: Homo sapiens
Database: GenCC gene-disease validity submissions
Identifier: MONDO:0015626

Genes (21):
- DRP2 (dystrophin related protein 2): moderate (x-linked, Ambry Genetics); strong (x-linked, PanelApp Australia) PMID:11430802 PMID:22764250
- GDAP1 (ganglioside induced differentiation associated protein 1): definitive (semidominant, ClinGen) PMID:11743579 PMID:11743580
- DGAT2 (diacylglycerol O-acyltransferase 2): limited (autosomal dominant, Ambry Genetics); moderate (autosomal dominant, PanelApp Australia) PMID:26786738
- LITAF (lipopolysaccharide induced TNF factor): definitive (autosomal dominant, ClinGen) PMID:12525712 PMID:15776429
- ARPC3 (actin related protein 2/3 complex subunit 3): moderate (autosomal dominant, PanelApp Australia) PMID:26166300 PMID:36928819
- HINT1 (histidine triad nucleotide binding protein 1): definitive (autosomal recessive, ClinGen) PMID:22961002 PMID:24105373
- SCO2 (synthesis of cytochrome C oxidase 2): moderate (autosomal recessive, ClinGen) PMID:19837698 PMID:29351582
- FGD4 (FYVE, RhoGEF and PH domain containing 4): definitive (autosomal recessive, ClinGen) PMID:15744041 PMID:17564959
- EGR2 (early growth response 2): definitive (semidominant, ClinGen) PMID:7935840 PMID:9537424; strong (semidominant, PanelApp Australia) PMID:9537424 PMID:11523566
- SORD (sorbitol dehydrogenase): definitive (autosomal recessive, ClinGen) PMID:9604875 PMID:32367058
- DNM2 (dynamin 2): definitive (autosomal dominant, ClinGen) PMID:15731758 PMID:17636067
- NEFL (neurofilament light chain): definitive (autosomal dominant, ClinGen) PMID:9388258 PMID:9398473; strong (autosomal dominant, PanelApp Australia) PMID:10841809 PMID:12393795
- MPZ (myelin protein zero): definitive (autosomal dominant, ClinGen) PMID:1724420 PMID:7358790; strong (semidominant, PanelApp Australia) PMID:19293842
- FIG4 (FIG4 phosphoinositide 5-phosphatase): definitive (autosomal recessive, ClinGen) PMID:17572665 PMID:22157617; definitive (autosomal recessive, Illumina) PMID:16364647 PMID:17572665; strong (autosomal recessive, PanelApp Australia) PMID:17572665 PMID:21705420
- MARS1 (methionyl-tRNA synthetase 1): limited (autosomal dominant, ClinGen) PMID:11714285 PMID:23729695
- AHNAK2 (AHNAK nucleoprotein 2): limited (autosomal recessive, Ambry Genetics); limited (autosomal recessive, Illumina) PMID:24675079 PMID:31011849
- GNB4 (G protein subunit beta 4): moderate (autosomal dominant, ClinGen) PMID:11842130 PMID:23434117
- PMP2 (peripheral myelin protein 2): moderate (autosomal dominant, ClinGen) PMID:3323886 PMID:26257172
- CFAP276 (cilia and flagella associated protein 276): limited (autosomal dominant, Ambry Genetics)
- DHX9 (DExH-box helicase 9): strong (autosomal dominant, PanelApp Australia) PMID:37467750
- YARS1 (tyrosyl-tRNA synthetase 1): definitive (autosomal dominant, ClinGen) PMID:14606043 PMID:16429158
